CSNK2B
Homo sapiens, Enrichr library BioPlex 2017

Set type: proteins that physically interact with the named protein or belong to its complex
Resource: http://bioplex.hms.harvard.edu/

Genes (12):
NKAP MLX NKAPD1 VSX1 JPH4 POLR2E PCGF6 PCGF5 YAF2 RYBP HEXIM2 ZSCAN5A
